# PMC9545041-PCMR-35-517-s005.xlsx-WGCNA modules-Down Blue

Organism: Homo sapiens
Source: Enrichr library Rummagene signatures
Set type: gene sets mined from supplementary tables of open-access papers
Resource: https://rummagene.com/

Labelled down (156):
ADRA1D, NET1, TCIM, ABAT, GRIN2A, COL6A2, RIPOR3, SNED1, SOCS1, NAAA, COL6A1, THSD4, RUNX2, CMKLR1, GREM1, TRIM14, MXRA8, COL15A1, ADAMTSL1, MMP11, PPP2R2B, KCNJ15, OASL, SOCS5, CDK5R2,
SLIT2, VASN, CA9, CACNG7, SVEP1, CCL5, FIBCD1, GATA3, LRIG1, STN1, COLEC12, NLRC5, AR, IFITM3, APOL1, PDGFRA, RTL5, IFITM1, LGR6, SH3RF3, EML1, DOCK11, POSTN, APOL2, GABRE,
BGN, S100A11, DPYSL3, NTSR1, CREB3L1, WNT6, AKR1C2, CRABP2, COL3A1, CACNA1C, ATG7, FLT3LG, ETHE1, CTSS, VCAM1, NFATC4, ADORA1, LTBP1, HSPB3, GPR68, TPM4, GPR162, ITGBL1, LOXL1, GAS6,
CLU, PTGFR, CALHM5, EDIL3, CXCL12, APOL3, THY1, APOL4, STRA6, SPTBN5, CMTM3, PCDHGB1, RRAD, KCNMB2, NTF3, FBLN7, SEMA3D, CACNA2D3, AOPEP, SLC12A8, PSMB10, LRRC15, TDO2, ADGRL4, SCG5,
FOXL1, MYLK, RSAD2, COL5A1, TAGLN, FAM180A, INPP5J, AKR1C1, ANPEP, TWIST2, COL1A1, DRC10, IL1R1, AKR1E2, AKR1C3, AKR1C4, SYNJ2, FBN1, RFTN1, WNT9A, GPR173, SLC45A1, JAM2, S1PR3, PIPOX,
DNALI1, P2RY6, NR2F1, LGALS9B, VAT1L, ICOSLG, HPCAL1, NKD2, SCG2, PRDM1, CORO6, OLFML2B, IRAK3, OXTR, ODAD2, HECW2, BMP4, NGEF, INMT, CCN4, LGALS9C, PDGFRB, ADAMTS12, MAP3K14, CCL26,
SSC5D, ZBTB46, PCDHGB2, LGALS9, ADAMTS14, FNDC4

Study: PMC9545041
